Organism: Homo sapiens
Source: Rat Genome Database disease ontology annotations
Evidence codes: IAGP association of genotype and phenotype

Genes annotated directly (1):
- PLCB4 (phospholipase C beta 4): IAGP from ClinVar; IAGP from OMIM; IAGP from ClinVar PMID:22560091; 2 more

Disease: Auriculocondylar Syndrome 2
Identifier: DOID:9006036
Synonyms: ARCND2; PLCB4-RELATED CONDITION
Parent terms: is a Auriculocondylar Syndrome
